Organism: Mus musculus
Source: ChIP-Atlas target genes
Method: ChIP-seq peaks within 1 kb of the transcription start site, averaged over public experiments; at most 1,000 genes are listed

Genes ranked by mean peak score (1000):
Jund, Zyg11a, Mllt6, Atp5mg, Rif1, Tor1aip2, Tor1aip1, Clec2d, Atp5mc3, Enpp4, Rsad1, Mib2, Chrm4, Alkbh7, Tmem191, Sh2b1, Tomm5, Wsb2, Islr2, Dock9, Micos10, Phf5a, Aco2, U2surp, Dppa2,
Ciao3, Macroh2a1, Rpa2, Tcp11, Asmt, Tomm40l, Cmtm1, Cabcoco1, Ldhb, Zfp142, Bcs1l, Atp5f1b, Oxnad1, Dph3, Oat, Nenf, Acadm, Stap2, Mpnd, Rbm14, Gm21992, Nr0b2, B230307C23Rik, Serpinb1a, Tmem161b,
Vps28, Retreg1, Mtf2, Rnh1, Snx14, Adck5, Arl15, Hspa9, A930018P22Rik, Acp6, Slc39a14, Slc25a3, Zmat5, Uqcr10, Mpc1, Mdfic, Cox8a, Hacd3, Pou5f1, Smim38, Tfrc, Srr, Smg6, Matcap2, Mef2d,
Spp1, Cyth1, Vps13c, Gstm7, Vps33a, Cyp2u1, Atp6v1e1, Uck1, Slc25a39, Zfp36l2, Pfkm, Tle5, Dcaf11, Trp53inp2, Klhdc7a, Mylpf, Mynn, Fcho2, Icam1, Prmt6, Zscan10, Pbld1, As3mt, Lpar1, Slc26a8,
Mapk14, Zfp42, Gusb, Cyp4f14, Dcbld1, Rara, Eif4e1b, Psen2, Ogt, Amy1, Mcrip2, Gask1a, Zmynd12, Ppcs, Bcar3, Cox20, Hbs1l, 6820408C15Rik, Sspn, Ywhag, Kxd1, Tia1, Iscu, Eci1, Ahcyl2,
Cpped1, Zfp395, Gosr1, Tbcel, Prm3, Prm2, Igsf5, Smim8, Fbxl15, Map2, Ech1, Rdh14, Npr1, Zc3h10, Rpl41, Rph3al, Ube3a, Rnf125, Ndufb6, Atp5pf, Hgfac, Gga1, Zfp768, Ppia, Btbd16,
Cfl2, Eif4e, Arsg, Mycbp, Dnajc11, Cuzd1, Efcc1, Dner, Ccar1, Cpsf4l, Tmie, Als2cl, Muc1, Gpsm1, Shoc2, Bbip1, Rnasel, Pak1ip1, Cyp8b1, Foxa2, Atp5mc1, Pex2, 2200002J24Rik, Pura, Etfrf1,
Dnai7, Rbpjl, Prr15l, Slc27a1, Oasl1, Spata17, Gpatch2, Ppp5c, C1qa, Pm20d2, Hdac11, Sec14l4, Aldoa, Gm3173, Nfe2l2, Snx29, Cel, Sorbs3, Cdcp1, Narf, Relch, Pign, Nsmce4a, Irgq, Ifi27,
Ifrd1, Nyx, Mtrf1l, Retsat, Elmod3, Ccdc57, Znrd2, Osbpl2, Dmac1, Ddx54, Tnnt1, Snx3, Ctrb1, Zfp28, Srrm2, Tmx2, Gpi1, Lamb3, Cela3b, Kmt2a, Galt, Rpl3, Ppm1k, Ndufs1, Eef1b2,
Ctrl, Hjurp, A730008H23Rik, Cluh, Obsl1, Inha, Stk38, Uqcrc1, Rilp, Eapp, Setd3, Ccnk, Gm32856, Kcne2, Bkgd, Ist1, Tppp3, Tmem184a, Upp2, Slc35h1, Atxn7l1, Ctrc, Ogdh, Smim3, Acsl1,
Pgm1, Lgals1, Slc6a16, Pcolce, Ndufa10, Hsd17b1, Fam193a, Frat1, Sgo1, Plcd1, Ccbe1, Fbxo15, Fam162a, Mix23, Mrpl4, Lin37, Bcl9l, Ngef, Neu2, Dmtn, Epn3, Plk2, Tars3, Oaz1, Dhx32,
Tubb3, Haus1, Atp5f1a, Nfkbia, Cst8, Camk2g, Mrpl34, Mxd1, Gata4, Hpdl, Txnip, Psd, Itpka, Zc3h12d, Hemk2, Ghdc, Klk1b5, Gemin4, Dbil5, Cpa1, Sox15, Nsun6, Arl5b, Clasp2, Kpna7,
Fxyd1, Icam5, Kcnt1, Rnase4, Pla2g4e, Ang, Nadsyn1, Dhcr7, Cflar, Kcnb1, Cpa2, Tlnrd1, Pex11g, Tex14, P2ry14, Cmbl, Smarcb1, Kmt2e, Sema4b, Tesk1, Cela1, Coq10a, Coa7, Prmt8, Eef2k,
Rhobtb1, Phyh, Ndufb5, Mrpl47, Uqcrq, Exoc3, Csk, Pla2g1b, Prdx3, Entpd7, Pex5, Aldh3b1, Zfp3, Med19, Chp1, Fdx1, Slc43a1, Ftsj1, Etl4, Strip1, Fbrs, Rbm17, Pttg1, Mob4, Pdcd6,
Sycn, Gpcpd1, Ndufs3, Kbtbd4, Hlf, Shcbp1l, Pa2g4, Ip6k1, Zfp93, Tnrc6b, Usp5, Esrra, Mri1, Abhd8, Ndufs4, Eif4h, Mapk8, Qtman, Chd1l, Tpcn2, Rnmt, Mims1, Ube2d2a, Cbx7, Tmem106b,
Slc39a2, Sf3a2, Plekhj1, Hrob, D8Ertd738e, C9orf72, Nags, Gm14393, Osbpl7, Ankrd10, Ndufa9, Kcnh2, Pnlip, Cldn12, Gna12, Cacng3, Arrdc4, Rnps1, Mkrn1, Tbc1d32, Naca, Dnaaf2, Gabpb2, Actr8, Hnrnpf,
Zfp90, Dsc2, Lman1, Cldn3, Mlec, Khk, Apoa2, Spmap1, Slf2, Echs1, Slc12a9, Timm8b, Sdhd, Rbm18, Mrrf, Kctd14, Zfp27, Idh1, Calu, Brpf1, Selenot, Rsrp1, Znrf1, Commd5, Tef,
Nqo2, Atf1, Snx18, S1pr2, Bnip3, Crtc3, Iqgap3, Tcf3, Pin1rt1, Zfp266, Uap1, Elf3, Spint2, Zfp846, Klk1, Hacl2, Vwa2, Pla2g12a, Sacm1l, Mcur1, Psmc3ip, Pms2, Aimp2, Rap1gap, Zfp781a,
Slc35f5, Stk11, Gpr35, Mtch2, Ano6, Eif1ad, Banf1, Desi2, Coq8a, Kmt5a, Stk35, Aifm2, Plec, Pigk, Mt1, Pcf11, Camsap1, Ccnb1ip1, BC049762, Vmn1r42, Pparg, Capn5, Abtb1, Ttk, Cops6,
Ca9, Arhgef39, Epb41, Tedc2, Dab2, Mterf2, Pnliprp2, Wipi1, H1f1, Zfp771, Synj2bp, S2bpcox16, Ndufs7, H4c18, Zdhhc1, Ppp1r12b, Uspl1, Pigu, Ttll10, Ttc13, Arv1, Pex11b, Anapc5, Cwf19l2, Pcmtd1,
Hbp1, Ubqln4, Lamtor2, Slc25a45, Gramd2b, Atg4d, Reep2, Etfa, Cep70, Adgra3, Plekha8, Mrpl39, Ndufa2, Ik, Clspn, Amacr, Leo1, Gramd1b, 9430015G10Rik, Akr1cl, Keap1, Gm20346, Cdca3, Magt1, Pcnx1,
Irs2, Slc25a5, Exoc3l, Nedd4, Asxl1, Setd5, Krt222, Acp2, H1f2, Eif3c, Gamt, Zfand3, Cdk18, Myoc, Kcnq1, Slc25a12, Erln, Vegfb, Mfsd2b, Dglucy, Fmc1, Fam32a, Samtor, Zfand5, Whamm,
Casp2, Tle6, Wdfy2, Nmnat3, Aqp12, Zfp346, Wee1, Nceh1, Mgrn1, Exoc6, Arhgap18, Nop10, Oplah, Ip6k2, Asb16, Dhx8, Spata2l, Papolg, Errfi1, Pabpc4, Slc29a2, Nfe2l1, Edrf1, Tcaim, Ccdc194,
Arhgef19, Cnot8, Tpm1, Palld, Coq9, Ciapin1, Prkci, Mknk1, Scpep1, Sult1c2, LOC114841036, Fkbp2, Got1, Ctsb, A930033H14Rik, Dazap1, Cd2bp2, Atf4, Zbtb44, Polk, Ffar2, Cert1, Lima1, Yrdc, Dstn,
1110065P20Rik, Siva1, Pepf, Nt5c3, Gatb, Mocos, Dennd1b, Tm2d2, Adam9, Ppp2r2d, Mapk1ip1, Ddx20, Atp10d, Sdhaf4, Tnp2, Cdc42ep2, Slc38a7, Ankrd28, Wfikkn1, Slc25a15, Tex22, Akap19, Sgk1, Mapre2, Clps,
Shc4, Selenbp1, Rfc4, Racgap1, Klf16, Acadl, Rbm25, Pnliprp1, Slc25a35, Otulin, Ints3, Gtf3c6, Slc26a1, Pi4kb, Prdm10, Fads1, Sdha, Zfp764l1, Ccdc127, Emc4, Carmil3, Hectd1, Gm5617, 2900026A02Rik, Ptms,
Phf8, Mertk, Impdh2, H3c6, Tmc8, Slc19a2, Slc12a6, Mvd, Zfyve27, Tmem147, Msh6, Lcat, Slc37a1, Otop3, Vwa8, Mapk8ip1, Hycc1, Zfp526, Dedd2, Umod, Nectin1, Epb41l1, Lrig2, Cox17, Ca8,
Atl3, 6430548M08Rik, Ppp6r3, Shld1, Defb28, Cbfa2t3, Pde12, Pbx1, Tasor, Lpin3, Ccm2, Asah1, Tnfsf15, Sesn1, Lgals12, Uggt1, Tdrd3, Spty2d1, Cd82, Zswim4, Rbm39, Bhlha15, Mtres1, Scyl3, Cpeb2,
Comtd1, Pcif1, Nrbp2, Dynll2, Smg8, Eci2, Pou2af3, Sinhcaf, Pfn4, Inpp4a, Stx16, Ogfod2, Cela2a, Usp37, Ppib, Cnot9, 1600014C10Rik, Neurl4, Cep120, 2810408A11Rik, Fuom, Tmem87b, Tmem11, Smg5, Pdgfra,
Epb41l5, E2f2, Hspb9, Dennd4b, Akr1b10, Tspear, Pdcd4, Fau, Ube2b, Msl3l2, Fastk, Acot7, Ttc39a, Ttc14, Trak1, Tmem52, St8sia1, Dsg2, Phb2, Emg1, Cln6, Cldn8, Tbc1d8, Pyroxd2, Timm17a,
Rab18, Msantd4, Mdc1, Ankrd40, Rcan1, Pcbd1, Por, Mrpl55, Ndufs8, Irag2, Large2, Iqgap1, Gramd1a, Clp1, Bmal1, Set, Dhps, Ndst1, Ltbp3, H2bc21, H2ac20, Adgrg5, Txn2, Nudt19, Mcl1,
Rubcn, Eprs1, Thap4, Psmb3, Rnf5, Micos13, Klf15, Gper1, Atp9a, Tcea1, Ptpa, Crat, Usp36, Tomm40, Ptp4a2, Mecom, Spg7, Ptbp1, Atp5me, 2410002F23Rik, Tmem25, Slc16a5, Dhrs3, Gsn, Mrps21,
Med23, Hspb2, Gapdhs, Cryab, Gsdmd, Cyp2s1, Plekhs1, Frg1, Dedd, Tpi1, Isyna1, Cyb561, Mapda, Rassf7, Gm2a, Zfp865, Pigf, Cript, Ifitm7, Fbxw4, Bmerb1, Rcan2, Prkar1a, Slc22a7, St6gal1,
Rabep1, Pkm, Dppa5a, Arhgap32, Tspan14, Furin, Ccdc91, Kif1b, Kcnd3, Utp3, Trappc10, Hamp2, Slc29a1, Rdx, Mesd, Itgax, H4c17, Gm38396, Tmem87a, Sik1, Nr1d2, Ganc, Sirt3, Psmd13, Cyp46a1,
Cish, Sfxn5, Nr1d1, Kbtbd3, Arhgap19, Alpk3, Aasdhppt, Pag1, Fbxl22, Acbd5, Uckl1, Kdm5a, Agps, Ntn4, Cbfa2t2, Tax1bp3, Slc38a3, Ddx42, Ccdc47, Ubxn10, Trmt13, Ccser2, Ndufb4, Cdk15, Tph2,
Tns1, Slc4a8, Cep20, Pym1, Fam171a2, Zmynd8, Rufy4, Ier2, Dlat, Kin, Atp5f1c, Vdac3, Noct, Lifr, Vwa3b, Mthfd2l, Spata33, Smim20, Smap2, Morc3, Fem1a, Chmp1a, Nppc, Zbtb35, Ube2j2,
Stard5, Sec23a, Nmt1, Bdh1, Tm7sf3, Sfswap, Psat1, Ppip5k2, Gin1, Reg1, Cebpb, Lipe, Ece1, Rnf141, Rhot1, Dtd2, Alas1, Trpm4, Tmbim6, Sod1, Yeats4, Nedd8, Gmpr2, Fhip1b, Pde8a,
Pmp22, Lin7b, Lrif1, Gtf2ird2, Elovl6, Lmnb1, H1f3, Secisbp2l, Ppara, Icam4, Carhsp1, Tsen2, Nradd, Gtpbp4, Sidt2, Pwwp2a, Osbpl1a, Homer2, Fads6, Wnt5b, H4c3, Ubald1, Tacc1, Smg1, Lims1,
Cd164, Ccdc88a, Ubxn6, Ptpn3, Hdgfl2, Cerk, Zfp184, Snrnp35, Scrn3, Mif4gd, Heyl, Dmbt1, Cirsr, Zscan22, Dhrs7, Ptgfrn, Adgra2, A430057M04Rik, Vps26c, Psme1, Acaa2, Gm3667, Aanat, Dnaaf9, Marveld3,
Tigd5, Sybu, Eef1d, Cemip2, Aifm3, 2300009A05Rik, Stat6, Hspa4, Zcwpw2, Rdm1, Prcd, Elp5, Ctdnep1, Azi2, Amotl2, Ogfod3, Hexd, 2610042L04Rik, Il6, Caskin2, Card6, Shisa5, Ptpn2, Usp48, Tbcb

Factor: Nr5a2 (nuclear receptor subfamily 5, group A, member 2)
